# GO0043950 positive regulation of camp mediated signaling

Organism: Homo sapiens
Source: miEAA, miRWalk GO mature

microRNAs (9):
- hsa-let-7a-5p
- hsa-miR-148b-3p
- hsa-miR-155-5p
- hsa-miR-222-3p
- hsa-miR-224-5p
- hsa-miR-335-5p
- hsa-miR-375-3p
- hsa-miR-9-5p
- hsa-miR-92a-3p
